MYH-9 related disease
Saccharomyces cerevisiae S288C, Alliance of Genome Resources disease annotations

A blood platelet disease that has material basis in mutations in the MYH9 gene. It is characterized by thrombocytopenia, enlarged platelets, sensorineural hearing loss and presenile cataract.

Identifier: DOID:0060651
Synonyms: Alport syndrome with leukocyte inclusions and macrothrombocytopenia; Alport syndrome with macrothrombocytopenia; APSM; autosomal dominant MYH9 spectrum disorders; BDPLT6; bleeding disorder, platelet-type, 6
Parent terms: is a sensorineural hearing loss; is a thrombocytopenia; is a blood platelet disease
Child terms with annotated genes: autosomal dominant nonsyndromic deafness 17 (1)
Evidence codes: IEA electronic annotation

Associated genes (1):
- MYO1 (myosin 1): implicated via orthology, IEA based on MYH9 (Hsa), Myh9 (Mmu), zip (Dme) | marker via orthology, IEA based on MYH9 (Hsa)
